# hereditary nonpolyposis colorectal cancer type 8

Organism: Xenopus laevis
Source: Alliance of Genome Resources disease annotations
Evidence codes: IEA electronic annotation

A Lynch syndrome that has material basis in heterozygous deletion of the 3' part of the EPCAM gene and intergenic regions adjacent to the MSH2 gene on chromosome 2p21. This results in transcriptional read-through and silencing of MSH2 in tissues expressing EPCAM.

Associated genes (2):
- epcam.L (epithelial cell adhesion molecule L homeolog): implicated via orthology, IEA based on EPCAM (Hsa)
- epcam.S (epithelial cell adhesion molecule S homeolog): implicated via orthology, IEA based on EPCAM (Hsa)

Identifier: DOID:0070270
Synonyms: HNPCC8; LYNCH SYNDROME 8
Parent terms: is a chromosomal deletion syndrome; is a Lynch syndrome
